Disease: congenital myasthenic syndrome 21
Species: Homo sapiens
Database: GenCC gene-disease validity submissions
Identifier: MONDO:0014983

Genes (1):
- SLC18A3 (solute carrier family 18 member A3): limited (autosomal recessive, Ambry Genetics); strong (autosomal recessive, Genomics England PanelApp); strong (autosomal recessive, Labcorp Genetics (formerly Invitae)) PMID:27590285 PMID:28188302; strong (autosomal recessive, PanelApp Australia) PMID:20123977 PMID:27590285
